# uterus

Organism: Sus scrofa
Source: TISSUES (Jensen lab), knowledge channel; confidence from 1 to 5
Aspect: BrendaTissueOBO

An organ of the female mammal for containing and usually for nourishing the young during development previous to birth.

Genes annotated directly: confidence 4, UniProtKB-RC (14):
EGF, DYNLT4, TGFBR3, UPTI, CKB, FCN1, CCN2, CALR, GMPPA, KITLG, SREBF1, ENG, SLPI, ESR1

Further genes annotated to more specific terms (3):
- KLF9 (KLF transcription factor 9)
- SAT1 (spermidine/spermine N1-acetyltransferase 1)
- UABP-2 (uteroferrin associated basic protein-2)

Identifier: BTO:0001424
Parent terms: is a internal female genital organ
Child terms with annotated genes: uterine endometrium (3)
